Organism: Mus musculus
Source: miEAA, GO Annotations indirect mature

microRNAs (27):
mmu-miR-10a-5p mmu-miR-10b-5p mmu-miR-124-3p mmu-miR-126a-5p mmu-miR-129-5p mmu-miR-146a-5p mmu-miR-155-5p mmu-miR-1896 mmu-miR-19a-3p mmu-miR-19b-3p mmu-miR-22-3p mmu-miR-27a-3p mmu-miR-27a-5p mmu-miR-27b-3p mmu-miR-298-5p mmu-miR-3064-3p mmu-miR-340-5p mmu-miR-344d-3p mmu-miR-344e-3p mmu-miR-34a-5p mmu-miR-3970 mmu-miR-410-3p mmu-miR-467b-5p mmu-miR-467e-5p mmu-miR-467h
mmu-miR-5119 mmu-miR-709

microRNA set: negative regulation of cholesterol storage (GO:0010887)
